Gene set: Unannotated genes
Species: Saccharomyces cerevisiae
Database: GenAge model organisms

Genes (10):
- SPP1 (Spp1p): manipulation: lifespan 
- NEW1 (New1p): manipulation: lifespan 
- BUD6 (formin-mediated actin nucleation enhancer): manipulation: lifespan 
- YAK1 (serine/threonine protein kinase YAK1): manipulation: lifespan 
- AQR1 (Aqr1p): manipulation: lifespan 
- RRP8 (25S rRNA (adenine645-N1)-methyltransferase): manipulation: lifespan 
- BUL2 (ubiquitin-ubiquitin ligase BUL2): manipulation: lifespan increase up to 16%
- HAT2 (Hat2p): manipulation: lifespan increase up to 30%
- CTT1 (catalase T): manipulation: lifespan increase
- CYB5 (Cyb5p): manipulation: lifespan
